# UV-Sensitive Syndrome 1

Organism: Homo sapiens
Source: Rat Genome Database disease ontology annotations
Evidence codes: IAGP association of genotype and phenotype

Genes annotated directly (1):
- ERCC6 (ERCC excision repair 6, chromatin remodeling factor): IAGP from OMIM; IAGP from ClinVar PMID:10447254; IAGP from ClinVar PMID:10767341; 5 more

Identifier: DOID:9006274
Synonyms: UVSS1
Parent terms: is a UV-sensitive syndrome
